PMC7471622-mmc5.xlsx-down Wih Age NB adult-Unnamed 4
Homo sapiens, Enrichr library Rummagene signatures

Study: PMC7471622
Set type: gene sets mined from supplementary tables of open-access papers
Resource: https://rummagene.com/

Labelled down (35):
ABCF1, BACE2, CD276, EIF1, EIF3F, EIF3I, EIF5A, EIF5AL1, FARSB, GHSR, IGF2BP2, INHA, MRPL3, MRPL51, MRPL52, MRPS24, NACA, PABPC4, RPL13, RPL18, RPL18A, RPL19, RPL23A, RPL27A, RPL28,
RPL29, RPL38, RPL8, RPS10, RPS11, RPS19, RPS5, RRBP1, SEPSECS, TUFM
